Organism: Mus musculus
Source: Alliance of Genome Resources curated wild-type expression
Aspect: anatomical structure

Genes expressed here (2):
- S100a4 (S100 calcium binding protein A4): (TS28, immunohistochemistry) PMID:7615639
- Vsir (V-set immunoregulatory receptor): (TS28, immunohistochemistry) PMID:21768399

Further genes annotated to more specific terms (89):
Parp1, Rrp15, Fn1, Cd3e, Adgre5, Tnfaip2, Parp14, Grk5, Sparcl1, Cd248, S100a9, Aspm, Atxn3, Adgrb2, Plod3, Pde2a, Bst1, Vcam1, Cd59a, Bcl6, Fzd1, Rnaseh2a, Rgs13, Aff1, H2-Ob,
Cd99l2, H2-DMb1, Tnc, Xcr1, Mapkapk2, Chst3, Pld4, Med1, Ltb, Btg2, Mrc1, Rtn1, Dtx3l, Cenpu, Mxd1, Smoc2, Zap70, Parp9, Lmo4, Ncoa4, Acvrl1, Adipor2, Ppm1g, Phpt1, Adgre1,
Ptprc, Mybl1, Gsk3b, Cd59b, Slc40a1, Chil3, Stk17b, Brk1, Prkcq, Zbtb7a, Rnaseh2b, Arf6, Adora3, Clptm1, Lats2, Napsa, Tspan32, Epas1, Limk2, Lta, Tspo2, Ran, Tal1, Nbn, Ppm1f,
Lmbr1l, Epb42, Flcn, Slc9a6, Mtmr2, Itga4, Rnaseh2c, Hemgn, Thbd, Nr5a1, Lyve1, Npnt, Tgfbr1, Adamts5

Structure: spleen pulp
Identifier: EMAPA:35805
Parent terms: part of spleen
Child terms with annotated genes: spleen red pulp (58); spleen white pulp (67)
